GO term: cargo receptor complex
Species: Canis lupus familiaris
Database: Gene Ontology annotations
Description: Any protein complex that is part of a membrane and which functions as a cargo receptor.
Identifier: GO:0062137
Parent terms: is a membrane protein complex
Child terms with annotated genes: retrograde cargo receptor complex, Golgi to ER (1)
Aspect: cellular component
Evidence codes: IEA electronic annotation

Genes annotated directly (1):
- LMAN1 (lectin, mannose binding 1): part of, IEA

Further genes annotated to more specific terms (1):
ERGIC2
